# Intracranial Embolism and Thrombosis

Organism: Homo sapiens
Source: Rat Genome Database disease ontology annotations
Evidence codes: EXP inferred from experiment

Embolism or thrombosis involving blood vessels which supply intracranial structures. Emboli may originate from extracranial or intracranial sources. Thrombosis may occur in arterial or venous structures.

Genes annotated directly (2):
- PLAT (plasminogen activator, tissue type): EXP from CTD PMID:7482654
- PLAU (plasminogen activator, urokinase): EXP from CTD PMID:9403446

Further genes annotated to more specific terms (22):
- STXBP2 (syntaxin binding protein 2)
- PROS1 (protein S)
- PROC (protein C, inactivator of coagulation factors Va and VIIIa)
- F3 (coagulation factor III, tissue factor)
- SERPINC1 (serpin family C member 1)
- F5 (coagulation factor V)
- SERPIND1 (serpin family D member 1)
- VWF (von Willebrand factor)
- MTHFR (methylenetetrahydrofolate reductase)
- GP1BB (glycoprotein Ib platelet subunit beta)
- F9 (coagulation factor IX)
- HMOX1 (heme oxygenase 1)
- KIF11 (kinesin family member 11)
- FBN2 (fibrillin 2)
- GPX3 (glutathione peroxidase 3)
- KL (klotho)
- ITGB3 (integrin subunit beta 3)
- F2 (coagulation factor II, thrombin)
- ITGA2B (integrin subunit alpha 2b)
- THBD (thrombomodulin)
- KLKB1 (kallikrein B1)
- TLR2 (toll like receptor 2)

Identifier: DOID:9005741
Synonyms: Brain Embolism and Thrombosis; Cerebral Embolism and Thrombosis
Parent terms: is a thrombosis; is a cerebrovascular disease; is a Thromboembolism
Child terms with annotated genes: intracranial thrombosis (23); intracranial embolism (1)
